Structure: ABprpppppa
Species: Caenorhabditis elegans
Database: WormBase anatomy annotations
Description: embryonic cell
Identifier: WBbt:0006663
Parent terms: is a embryonic cell

Genes expressed here (8):
- ceh-21 (Homeobox protein ceh-21): WBPaper00040986
- egl-18 (Putative transcription factor egl-18): WBPaper00004833
- elt-6 (Transcription factor elt-6): WBPaper00004833
- hcp-3 (Histone H3-like centromeric protein hcp-3): uncertain, WBPaper00005281
- mab-5 (Homeobox protein mab-5): WBPaper00001639
- nhr-2 (Nuclear hormone receptor family member nhr-2): uncertain, WBPaper00002779
- pal-1 (Homeobox protein pal-1): WBPaper00040986; WBPaper00004499
- ten-1 (EGF-like domain-containing protein;Teneurin-1;Tox-GHH domain-containing protein): WBPaper00025239
